Relations of Homo sapiens CIZ1 in curated interaction databases, through Pathway Commons

CIZ1 interacts with ACP5 (IntAct/BioGRID) [PMID 26186194, 28514442, 33961781]; AIMP2 (BioGRID) [PMID 35546148]; APEX1 (BioGRID) [PMID 28986522, 34079125]; BAG2 (BioGRID) [PMID 33961781]; BCL7C (IntAct/BioGRID) [PMID 28514442, 33961781]; BMI1 (BioGRID) [PMID 24457600]; CCDC97 (IntAct/BioGRID) [PMID 28514442, 33961781]; CCT8L2 (BioGRID) [PMID 33961781]; CDKN1A (BioGRID/HPRD) [PMID 10529385]; CELF1 (BioGRID) [PMID 29395067]; CHTOP (BioGRID) [PMID 33961781]; CUL7 (BioGRID) [PMID 24711643]; DNAJB13 (BioGRID) [PMID 33957083]; DYNLL1 (IntAct/BioGRID) [PMID 20360068, 26496610, 27173435, 33961781, 35271311]; DYNLL2 (IntAct/BioGRID) [PMID 27173435, 33961781, 35271311]; DYNLT1 (BioGRID) [PMID 26638075]; EDA (IntAct/BioGRID) [PMID 26186194, 28514442, 33961781]; ERH (BioGRID) [PMID 23145069, 33961781]; ESR1 (IntAct/BioGRID) [PMID 31527615]; ESR2 (BioGRID) [PMID 29509190]; H2AC4 (BioGRID) [PMID 27248496]; H2AC8 (BioGRID) [PMID 27248496]; H2BC10 (IntAct/BioGRID) [PMID 25281560, 34079125]; H2BC4 (IntAct/BioGRID) [PMID 25281560, 34079125]; H2BC6 (IntAct/BioGRID) [PMID 25281560, 34079125].
CIZ1 interacts with H2BC7 (IntAct/BioGRID) [PMID 25281560, 34079125]; H2BC8 (IntAct/BioGRID) [PMID 25281560, 34079125]; H3C1 (BioGRID) [PMID 36089195]; H3C10 (BioGRID) [PMID 36089195]; H3C11 (BioGRID) [PMID 36089195]; H3C12 (BioGRID) [PMID 36089195]; H3C2 (BioGRID) [PMID 36089195]; H3C3 (BioGRID) [PMID 36089195]; H3C4 (BioGRID) [PMID 36089195]; H3C6 (BioGRID) [PMID 36089195]; H3C7 (BioGRID) [PMID 36089195]; H3C8 (BioGRID) [PMID 36089195]; H4C1 (BioGRID) [PMID 30804502]; H4C11 (BioGRID) [PMID 30804502]; H4C12 (BioGRID) [PMID 30804502]; H4C13 (BioGRID) [PMID 30804502]; H4C14 (BioGRID) [PMID 30804502]; H4C15 (BioGRID) [PMID 30804502]; H4C16 (BioGRID) [PMID 30804502]; H4C2 (BioGRID) [PMID 30804502]; H4C3 (BioGRID) [PMID 30804502]; H4C4 (BioGRID) [PMID 30804502]; H4C5 (BioGRID) [PMID 30804502]; H4C6 (BioGRID) [PMID 30804502]; H4C8 (BioGRID) [PMID 30804502].
CIZ1 interacts with H4C9 (BioGRID) [PMID 30804502]; KLHL22 (IntAct/BioGRID) [PMID 28514442, 33961781]; L3MBTL2 (IntAct/BioGRID) [PMID 28514442, 33961781]; LINC00839 (BioGRID) [PMID 30631154]; MAP1LC3A (IntAct) [PMID 20562859]; MAPK14 (IntAct/BioGRID) [PMID 26186194, 28514442, 33961781]; NAA40 (BioGRID) [PMID 33916271]; NR2E1 (IntAct/BioGRID) [PMID 26186194, 28514442, 33961781]; NUP43 (BioGRID) [PMID 37689310]; OBSL1 (BioGRID) [PMID 24711643]; PARP1 (BioGRID) [PMID 34079125, 35013556]; PHIP (BioGRID) [PMID 31753913]; POLR1E (BioGRID) [PMID 34079125]; POLR1G (BioGRID) [PMID 34079125]; PRMT1 (BioGRID) [PMID 34728620]; PTBP3 (BioGRID) [PMID 33961781]; SAFB2 (IntAct/BioGRID) [PMID 28514442, 33961781]; SH3BP4 (IntAct/BioGRID) [PMID 18654987]; SH3KBP1 (BioGRID) [PMID 19531213]; SNRNP40 (BioGRID) [PMID 37689310]; SS18L2 (IntAct/BioGRID) [PMID 33961781, 35016035]; TCTE1 (IntAct) [PMID 26638075]; TERF2IP (BioGRID) [PMID 34079125]; TMED7 (BioGRID) [PMID 33961781]; TRIOBP (BioGRID) [PMID 33961781].
CIZ1 interacts with UPF2 (BioGRID) [PMID 15231747]; ZNF330 (BioGRID) [PMID 34079125].